# Increased Single-Positive T Cell Number MP:0008082

Organism: Mus musculus
Source: Enrichr library MGI Mammalian Phenotype Level 4 2024
Set type: genes associated with a phenotype
Resource: http://www.informatics.jax.org/

Genes (36):
- Klhl6 (kelch-like 6)
- Twsg1 (twisted gastrulation BMP signaling modulator 1)
- Ccr7 (C-C motif chemokine receptor 7)
- Tnfsf13b (tumor necrosis factor (ligand) superfamily, member 13b)
- Abl1 (Abl proto-oncogene 1, non-receptor tyrosine kinase)
- Pax5 (paired box 5)
- Il6st (interleukin 6 signal transducer)
- Lck (lck proto-oncogene, Src family tyrosine kinase)
- Copa (coatomer protein complex subunit alpha)
- Ptprc (protein tyrosine phosphatase receptor type C)
- Il2 (interleukin 2)
- Gnai2 (G protein subunit alpha i2)
- Rasgrp1 (RAS guanyl releasing protein 1)
- Tcf3 (transcription factor 3)
- Nfkbia (nuclear factor of kappa light polypeptide gene enhancer in B cells inhibitor, alpha)
- Ikzf1 (IKAROS family zinc finger 1)
- Jak3 (Janus kinase 3)
- Arid5b (AT-rich interaction domain 5B)
- Dnajc3 (DnaJ heat shock protein family (Hsp40) member C3)
- Spns2 (SPNS lysolipid transporter 2, sphingosine-1-phosphate)
- Nos2 (nitric oxide synthase 2, inducible)
- Sesn1 (sestrin 1)
- Mdm4 (MDM4 regulator of p53)
- Stk4 (serine/threonine kinase 4)
- Dock10 (dedicator of cytokinesis 10)
- Asxl1 (ASXL transcriptional regulator 1)
- Sgpl1 (sphingosine phosphate lyase 1)
- Col10a1 (collagen, type X, alpha 1)
- Cdk6 (cyclin dependent kinase 6)
- Npy1r (neuropeptide Y receptor Y1)
- Atm (ataxia telangiectasia mutated)
- Ebf1 (early B cell factor 1)
- Diaph1 (diaphanous related formin 1)
- Dock2 (dedicator of cyto-kinesis 2)
- Zeb1 (zinc finger E-box binding homeobox 1)
- Bcl10 (B cell leukemia/lymphoma 10)
